MP_DECREASED_IMMATURE_NK_CELL_NUMBER
Mus musculus, MSigDB 2026.2.Mm, Mammalian Phenotype Ontology

reduction in the number of NK cells lacking expression of the maturation marker CD11b

Exact source: MP:0013666

Members (9):
- Arhgef1 (Rho guanine nucleotide exchange factor 1)
- Asb2 (ankyrin repeat and SOCS box-containing 2)
- Bach2 (BTB and CNC homology, basic leucine zipper transcription factor 2)
- Cog6 (component of oligomeric golgi complex 6)
- H2-Q10 (histocompatibility 2, Q region locus 10)
- Pclaf (PCNA clamp associated factor)
- Spink14 (serine peptidase inhibitor, Kazal type 14)
- Spink6 (serine peptidase inhibitor, Kazal type 6)
- Ube3c (ubiquitin protein ligase E3C)
